# L-tyrosine:2-oxoglutarate aminotransferase activity (GO:0004838)

Organism: Homo sapiens
Source: miEAA, GO Annotations indirect mature

microRNAs (20):
- hsa-miR-1-3p
- hsa-miR-1292-3p
- hsa-miR-216b-3p
- hsa-miR-3689d
- hsa-miR-376c-3p
- hsa-miR-377-5p
- hsa-miR-4537
- hsa-miR-455-3p
- hsa-miR-603
- hsa-miR-6086
- hsa-miR-6134
- hsa-miR-6499-3p
- hsa-miR-6516-5p
- hsa-miR-665
- hsa-miR-6840-3p
- hsa-miR-6851-5p
- hsa-miR-6880-5p
- hsa-miR-7847-3p
- hsa-miR-8064
- hsa-miR-8485
